# positive regulation of extracellular matrix assembly

Organism: Homo sapiens
Source: Gene Ontology annotations
Aspect: biological process
Evidence codes: IDA direct assay; IEA electronic annotation; IMP mutant phenotype; ISS sequence or structural similarity; NAS non-traceable author statement; TAS traceable author statement

Any process that activates or increases the frequency, rate or extent of extracellular matrix assembly.

Genes annotated directly (10):
- NDRG4 (NDRG family member 4): involved in, IEA
- SMAD3 (SMAD family member 3): acts upstream of, IMP (occurs in cardiac atrium fibroblast; part of response to angiotensin) PMID:30729664 | involved in, IDA PMID:21307346
- SMAD4 (SMAD family member 4): involved in, IMP (occurs in trabecular meshwork cell) PMID:26747772
- AGT (angiotensinogen): acts upstream of, IDA (occurs in cardiac atrium fibroblast; part of response to angiotensin) PMID:30729664
- TGFBR1 (transforming growth factor beta receptor 1): acts upstream of, IMP (occurs in fibroblast of cardiac tissue) PMID:28251559
- POPDC1 (popeye domain cAMP effector 1): involved in, IEA
- TGFB1 (transforming growth factor beta 1): acts upstream of, ISS (occurs in lung) PMID:24279830 | involved in, TAS (occurs in fibroblast of the aortic adventitia; part of cellular response to transforming growth factor beta stimulus) PMID:22269326; NAS PMID:27098600; NAS (occurs in fibroblast of lung) PMID:28095798
- EMILIN1 (elastin microfibril interfacer 1): involved in, ISS (occurs in aortic valve leaflet; part of aortic valve morphogenesis); IEA
- MIR27B (microRNA 27b): acts upstream of, IDA (occurs in cardiac atrium fibroblast; part of response to angiotensin) PMID:30729664
- RGCC (regulator of cell cycle): involved in, IDA PMID:21307346

Complexes and other annotated entities (1):
- hsa-miR-23b-3p: acts upstream of, IDA (occurs in cardiac atrium fibroblast; part of response to angiotensin) PMID:30729664

Identifier: GO:1901203
Synonyms: up regulation of extracellular matrix assembly; up-regulation of extracellular matrix assembly; upregulation of extracellular matrix assembly
Parent terms: is a positive regulation of cellular component biogenesis; is a regulation of extracellular matrix assembly; is a positive regulation of extracellular matrix organization
Regulates: positively regulates extracellular matrix assembly
